bulbospongiosus
Mus musculus, Alliance of Genome Resources curated wild-type expression

Identifier: EMAPA:37454
Parent terms: is a perineal muscle
Aspect: anatomical structure

Genes expressed here (2):
- Cntf (ciliary neurotrophic factor): (TS25, immunohistochemistry) PMID:26718832
- Cntfr (ciliary neurotrophic factor receptor): (TS25, immunohistochemistry) PMID:26718832
